BHLHE22 (basic helix-loop-helix family member e22)
Homo sapiens, ChEA3 tissue library, muscle

Content: genes co-expressed with the factor in samples of this tissue

Co-expressed genes (300):
NEUROG2, TRIM64FP, PRAMEF36P, KHDC1L, RFPL2, RFPL1, TRIM49C, TRIM43, PRAMEF13, TRIM43CP, PRAMEF25, RP11-366M4.8, PRAMEF9, NT5C1B-RDH14, RP11-366M4.14, CCNA1, CTC-360J11.5, PRAMEF26, PRAMEF33, SLC34A2, TPRX1, TRIM64, TRIM43B, CTB-25J19.1, TPRX2,
KRT19P1, RP11-313I2.10, RP11-554D14.4, TRIM51BP, TRIM51CP, NLRP4, ZNF296, KHDC1P1, PNP, PRAMEF8, RP11-432M8.2, FAM90A27P, FRG2B, PRAMEF15, NXF1, NT5C1B, TRIM51, RP11-60C6.8, STARP1, RP11-321E2.13, KLF18, CTD-2132H18.5, FAM90A28P, TRIM53CP, FAM90A25P,
RP11-432M8.17, AC073135.2, HNRNPCL2, ZSCAN4, TRIM51EP, RP11-506B6.7, ALYREF, RP11-60C6.5, RFPL3S, RFPL4B, C1DP2, TRIM48, MBD3L5, INSM1, RP11-56P9.4, ZSCAN5C, RP11-257K9.8, RPL7P35, HNRNPCL3, ZNF705EP, AC073135.3, EOMES, DNTT, RP11-265D19.6, PRR23D2,
FRG2, PRAMEF28P, PRAMEF20, ZSCAN5DP, TRIM51DP, RP11-123G9.1, PRSS58, PRR23D1, FOXR1, TRIM49B, PRAMEF14, RP11-432M8.11, SIAH1, CTC-512J14.5, ZNF705A, PRAMEF6, FAM90A2P, RP11-432M8.8, RP11-60C6.6, ZNF280A, RP11-432M8.13, PRAMEF5, RBBP6, RP11-321E2.5, PTP4A1,
KDM4E, CTC-360J11.6, TRIM51HP, RP11-440D17.5, ATP5PBP3, RFPL3, TRIM64EP, PRAMEF12, DUXA, ALPG, RP11-360K13.2, MBD3L2, PRAMEF1, ZNF217, RP11-56P9.11, SSU72L5, LEUTX, TAF4B, FRG2EP, TRIM53BP, CTD-2325A15.3, SSU72L4, RP11-735A19.2, AC004870.5, TRIM51G,
RP11-321E2.6, TFIP11, KLF17, HNRNPCL1, ZNF705D, DEFB119, RP11-432M8.9, PRAMEF11, TRIM51FP, PRAMEF17, ODC1, DPPA3, ZSCAN5B, PRAMEF18, MBD3L3, RP11-72M10.5, RP11-10F11.3, FAM90A17, SRSF8, AL008723.1, TRIM53AP, RBMXP4, PRAMEF10, RP11-707M1.9, RP11-440D17.1,
RP11-432M8.3, FRG2C, ZNF705G, SLC10A4, PRAMEF22, USP17L8, GTF2F1, RP11-738O11.9, AL031601.4, RP11-107P7.1, FAM90A10, PRELID3BP4, SSU72L2, TRIM64B, C1DP3, SNAI1P1, PRAMEF30P, RP11-366M4.19, C1DP4, CLEC17A, AC018892.8, PRAMEF7, DBR1, ZNF679, SPANXN3,
B3GALNT2P1, RP11-1217F2.22, RP11-357K9.2, PHB1P11, TRIM49D1, ZIM3, RP11-72M10.8, RP11-313I2.7, RP11-435F17.3, PRELID3BP6, KRT8P50, ZNHIT6, RP11-63E5.1, ATP5PBP7, PRAMEF27, SIRT1, CKBP1, DUSP21, AC009237.4, FAHD2P1, RP11-351I21.7, OR2B6, PRAMEF2, RP11-321E2.11, NFYA,
PRAMEF34P, TRIM49D2, KLHL15, ZNF735, HMGB3P23, ZNF551, MED26, CTC-287O8.1, BRDTP1, RP11-163O19.16, RP11-292I17.1, OR2W6P, ARC, CTR9, RP11-321E2.10, PRAMEF4, CTB-14A14.2, RP11-219H23.2, BECN2, SPTY2D1, RP11-1236K1.8, RP11-432M8.19, MAP2K4P1, RP11-88I21.1, RP11-471N19.1,
PSPN, EEF1A1P36, ZNF214, FAM90A23, RP11-1195F20.7, TAS2R2, PRAMEF32P, FAM90A13, USP29, TRIM60, SETP21, RP11-314N2.2, AC084121.17, UBTFL6, H1-6, RP11-456P18.2, DDIAS, CT476828.11, CT476828.22, NRARP, FOXO1B, YTHDC1, TRIM64C, CCR8, RP11-365H23.1,
PRAMEF35P, RP1-102E24.6, LIPF, SYNJ1, ZNF705B, TRIM49, DPPA3P2, SRRT, FRG2FP, FAM90A9, TMEM81, USP17L7, TRIM64DP, UBTFL7, SSU72L6, TRIM36, RP11-358N4.6, PRR20C, SLC25A44, NUP58P1, FBXO33, PRR20A, PRR20B, PRR20D, PRR20E,
RP1-131F15.2, SOX9, RFPL4A, PIN1P1, WDR47, CDKN2AIP, EMBP1, OXSR1, UTS2, TRPC5OS, RP11-163O19.1, GAPT, SPAG11A, SPMAP2, RP11-707M1.1, PIGHP1, RP11-432M8.12, RP11-707M1.7, SCB-64M4.1, FAM90A7, RP11-680E19.2, RP11-72M10.2, SPANXN5, CHMP4BP1, USP17L2
